increased lung adenoma incidence
Mus musculus, Mouse Genome Informatics, Mammalian Phenotype annotations of single-gene genotypes

greater than the expected number of a benign epithelial neoplasm with a glandular organization arising in the lung, occurring in a specific population in a given time period

Identifier: MP:0002048
Parent terms: is a increased lung tumor incidence; is a increased adenoma incidence; is a abnormal lung adenoma incidence

Genes whose perturbation gives this phenotype (33):
- Tnk1 (tyrosine kinase, non-receptor, 1): Tnk1<tm1Sksuf>/Tnk1<+> PMID:18974114
- Klf14 (Kruppel-like transcription factor 14): Klf14<em1Cgw>/Klf14<em1Cgw> PMID:26439168
- Trp73 (transformation related protein 73): Trp73<tm1Fmc>/Trp73<+> PMID:15837625
- Cdkn2c (cyclin dependent kinase inhibitor 2C): Cdkn2c<tm1Yxi>/Cdkn2c<tm1Yxi> PMID:17409423
- Rassf1 (Ras association (RalGDS/AF-6) domain family member 1): Rassf1<tm1Gpp>/Rassf1<tm1Gpp> PMID:15665283; Rassf1<tm1Gpp>/Rassf1<+> PMID:15665283
- Lzts1 (leucine zipper, putative tumor suppressor 1): Lzts1<tm1Cro>/Lzts1<+> PMID:17349584
- Nudt1 (nudix hydrolase 1): Nudt1<tm1Tts>/Nudt1<tm1Tts> PMID:11572992
- Cbx7 (chromobox 7): Cbx7<tm1Afus>/Cbx7<+> PMID:22214847
- Braf (B-Raf proto-oncogene, serine/threonine kinase): Braf<tm1Bbd>/Braf<+> PMID:21383153
- Slc33a1 (solute carrier family 33 (acetyl-CoA transporter), member 1): Slc33a1<tm1.1Lpu>/Slc33a1<+> PMID:24828632
- Trp53 (transformation related protein 53): Trp53<tm1Ldo>/Trp53<+> PMID:11780111; Trp53<tm1.2Awbr>/Trp53<tm1.2Awbr> PMID:21411755; Trp53<tm1.2Awbr>/Trp53<+> PMID:21411755
- Xpa (xeroderma pigmentosum, complementation group A): Xpa<tm1Tnka>/Xpa<tm1Tnka> PMID:10837020
- Xpc (xeroderma pigmentosum, complementation group C): Xpc<tm1Ecf>/Xpc<tm1Ecf> PMID:16141330
- Ssbp2 (single-stranded DNA binding protein 2): Ssbp2<tm1Lana>/Ssbp2<tm1Lana> PMID:20348955
- Kras (Kras proto-oncogene, GTPase): Kras<tm4Tyj>/Kras<+> PMID:24430184; Kras<tm2Tyj>/Kras<+> PMID:11323676; Kras<tm3Tyj>/Kras<+> PMID:11323676; 1 more
- Scrib (scribbled planar cell polarity): Scrib<tm1.2Phum>/Scrib<+> PMID:24276238
- Btg3 (BTG anti-proliferation factor 3): Btg3<tm1Tya>/Btg3<tm1Tya> PMID:19068083
- Trp63 (transformation related protein 63): Trp63<tm1Fmc>/Trp63<+> PMID:15837625
- Tpx2 (TPX2, microtubule-associated): Tpx2<Gt(D028B03)Wrst>/Tpx2<+> PMID:22266221
- Tbrg1 (transforming growth factor beta regulated gene 1): Tbrg1<tm1a(KOMP)Wtsi>/Tbrg1<tm1a(KOMP)Wtsi> PMID:25393878
- Usp44 (ubiquitin specific peptidase 44): Usp44<tm1.2Pjgl>/Usp44<tm1.2Pjgl> PMID:23187126
- Smad9 (SMAD family member 9): Smad9<tm3Jfm>/Smad9<tm3Jfm> PMID:19419974
- Fen1 (flap structure specific endonuclease 1): Fen1<tm2Klng>/Fen1<tm2Klng> PMID:18559501; Fen1<tm3.1Bhsh>/Fen1<tm3.1Bhsh> PMID:17589521; Fen1<tm3.1Bhsh>/Fen1<+> PMID:17589521
- Cep57 (centrosomal protein 57): Cep57<em1Jvd>/Cep57<+> PMID:30035751; Cep57<em2Jvd>/Cep57<+> PMID:30035751
- Gprc5a (G protein-coupled receptor, family C, group 5, member A): Gprc5a<tm1Rlo>/Gprc5a<tm1Rlo> PMID:18000218
- Ogg1 (8-oxoguanine DNA-glycosylase 1): Ogg1<tm1Yun>/Ogg1<tm1Yun> PMID:12615700
- Ppp2r1a (protein phosphatase 2, regulatory subunit A, alpha): Ppp2r1a<tm1.2Wltr>/Ppp2r1a<tm2.1Wltr> PMID:21791616
- Dnai7 (dynein axonemal intermediate chain 7): Dnai7<Gt(VICTR21)709Lex>/Dnai7<Gt(VICTR21)709Lex> PMID:16862160
- Tsc2 (TSC complex subunit 2): Tsc2<tm1Djk>/Tsc2<+> PMID:10491404
- Nkx2-9 (NK2 homeobox 9): Nkx2-9<tm1Jlck>/Nkx2-9<tm1Jlck> PMID:17079460
- F3 (coagulation factor III, tissue factor): F3<tm1(F3)Lasn>/F3<tm1(F3)Lasn> PMID:18005233
- Dclre1a (DNA cross-link repair 1A): Dclre1a<tm1Rleg>/Dclre1a<tm1Rleg> PMID:16260620
- Becn1 (beclin 1, autophagy related): Becn1<tm1Blev>/Becn1<+> PMID:14638851
